DECR1 (Homo sapiens): relations recorded in curated interaction databases

DECR1 interacts with AFAP1L1 (BioGRID) [PMID 33961781]; AK1 (IntAct/BioGRID) [PMID 26496610]; APP (BioGRID) [PMID 21832049]; ATG16L1 (BioGRID) [PMID 30196744]; BAIAP2 (IntAct/BioGRID) [PMID 26496610]; BCAR1 (IntAct) [PMID 28007913]; CAPZB (BioGRID) [PMID 35271311]; CBL (BioGRID) [PMID 36470425]; CCDC22 (IntAct/BioGRID) [PMID 26496610]; CHMP2A (IntAct/BioGRID) [PMID 28514442, 33961781]; COMMD5 (BioGRID) [PMID 33961781]; CREB3 (BioGRID) [PMID 26186194]; CRYAA (BioGRID) [PMID 33961781]; CTSD (BioGRID) [PMID 31536960]; DDX24 (BioGRID) [PMID 35864588]; DGUOK (BioGRID) [PMID 31536960]; DOT1L (BioGRID) [PMID 35850772]; DYNC1I2 (BioGRID) [PMID 28718761]; ECSIT (BioGRID) [PMID 26186194, 33961781]; EFTUD2 (BioGRID) [PMID 28515276]; ESR1 (IntAct/BioGRID) [PMID 21182205]; ESR2 (BioGRID) [PMID 29509190]; EXOSC5 (IntAct/BioGRID) [PMID 26496610]; FAM118B (IntAct/BioGRID) [PMID 28514442, 33961781]; FBP1 (BioGRID) [PMID 32041737].
DECR1 interacts with FBXO32 (BioGRID) [PMID 29142217]; FHIP1B (IntAct) [PMID 34882091]; FHIP2B (IntAct) [PMID 34882091]; FN1 (BioGRID) [PMID 19738201]; FST (BioGRID) [PMID 33961781]; GEMIN5 (IntAct/BioGRID) [PMID 26496610]; HEBP1 (BioGRID) [PMID 31536960]; HGS (BioGRID) [PMID 19019082]; HSD17B4 (BioGRID) [PMID 26344197]; ITGA4 (BioGRID) [PMID 22623428]; JAK3 (IntAct/BioGRID) [PMID 26496610]; KIF11 (IntAct/BioGRID) [PMID 26496610]; LCOR (IntAct/BioGRID) [PMID 26496610]; LRRK2 (IntAct) [PMID 31046837]; MAB21L2 (IntAct/BioGRID) [PMID 30833792]; MALSU1 (BioGRID) [PMID 33961781]; MCC (BioGRID) [PMID 33961781]; MDH2 (BioGRID) [PMID 32877691]; MGST3 (IntAct) [PMID 29568061]; MRM1 (BioGRID) [PMID 29568061]; MSH6 (IntAct/BioGRID) [PMID 26496610]; MYC (BioGRID) [PMID 29467282]; NDUFA10 (IntAct/BioGRID) [PMID 26186194, 28514442, 33961781]; NF2 (BioGRID) [PMID 26549023]; NLRP5 (IntAct/BioGRID) [PMID 26496610].
DECR1 interacts with NOP56 (IntAct/BioGRID) [PMID 26496610]; NPM1 (IntAct/BioGRID) [PMID 26496610]; NR2C2 (BioGRID) [PMID 30463901]; NTRK1 (BioGRID) [PMID 25921289]; NUPR1 (BioGRID) [PMID 32780723]; NXF1 (BioGRID) [PMID 22658674]; PAK4 (IntAct) [PMID 29100370]; POGLUT3 (BioGRID) [PMID 31536960]; PTTG1 (IntAct/BioGRID) [PMID 20360068, 26186194, 28514442, 33961781]; RAF1 (BioGRID) [PMID 36244648]; RANBP9 (BioGRID) [PMID 34383978]; RARA (BioGRID) [PMID 26496610]; RELA (BioGRID) [PMID 27609421, 35271311]; RHOG (BioGRID) [PMID 31871319]; RPL10 (IntAct/BioGRID) [PMID 26496610]; SAP30 (BioGRID) [PMID 33961781]; SH3GL3 (IntAct/BioGRID) [PMID 31980649]; SHMT2 (BioGRID) [PMID 22658674]; SNRNP70 (BioGRID) [PMID 29802200]; SOD1 (BioGRID) [PMID 31536960]; TEFM (BioGRID) [PMID 32877691]; TP53 (BioGRID) [PMID 31152661]; TRIM26 (BioGRID) [PMID 33869196]; TRIM67 (BioGRID) [PMID 36215168]; TXN (BioGRID) [PMID 31536960].
DECR1 interacts with UGDH (BioGRID) [PMID 35831314]; VCAM1 (IntAct/BioGRID) [PMID 19738201, 22623428]; VCP (BioGRID) [PMID 35562734]; WWP2 (BioGRID) [PMID 31048545]; ZDHHC5 (IntAct) [PMID 31402609]; ZFP36L1 (BioGRID) [PMID 33961781]; ZRANB1 (BioGRID) [PMID 35944360].